Organism: Mus musculus
Source: Enrichr library Azimuth 2023
Set type: marker genes of a cell type
Resource: https://azimuth.hubmapconsortium.org/

Genes (9):
- Cldn11 (claudin 11)
- Mbp (myelin basic protein)
- Pde4b (phosphodiesterase 4B, cAMP specific)
- St18 (suppression of tumorigenicity 18)
- Mog (myelin oligodendrocyte glycoprotein)
- Mobp (myelin-associated oligodendrocytic basic protein)
- Prr5l (proline rich 5 like)
- Mag (myelin-associated glycoprotein)
- Mal (myelin and lymphocyte protein, T cell differentiation protein)

Set: Mouse Motor Cortex-cluster-pericyte
